# bird fancier's lung

Organism: Homo sapiens
Source: Alliance of Genome Resources disease annotations
Evidence codes: IEP expression pattern

An extrinsic allergic alveolitis which is caused by inhalation of antigens from avian excreta. The disease has symptom abrupt onset of dyspnea, has symptom cough, has symptom malaise, and has symptom fever, after exposure to antigen.

Associated genes (1):
- MUC1 (mucin 1, cell surface associated): marker, IEP PMID:15881280

Identifier: DOID:13891
Synonyms: avian hypersensitivity pneumonitides; Avian Hypersensitivity Pneumonitis; bird breeder's lung; Bird Fancier's Lungs; Bird Fancier Lung; Bird Fanciers Lung
Parent terms: is a extrinsic allergic alveolitis; is a Occupational Diseases
